Organism: Mus musculus
Source: Mouse Genome Informatics, Mammalian Phenotype annotations of single-gene genotypes

Genes whose perturbation gives this phenotype (5):
- Arl6 (ADP-ribosylation factor-like 6): Arl6<tm2Vcs>/Arl6<tm2Vcs> PMID:22139371
- Clcn7 (chloride channel, voltage-sensitive 7): Clcn7<tm1.1Lex>/Clcn7<tm1.1Lex> PMID:20448277
- Crx (cone-rod homeobox): Crx<tvrm65>/Crx<tvrm65> PMID:21052544
- Rorb (RAR-related orphan receptor beta): Rorb<tm1Mba>/Rorb<tm1Mba> PMID:25296752
- Tulp1 (TUB like protein 1): Tulp1<tm1Pjn>/Tulp1<tm1Pjn> PMID:10607826

Phenotype: absent photoreceptor inner segment
absence of the photoreceptor region which contains the machinery of the cell (mitochondria, golgi, endoplasmic reticulum, etc) and where opsin molecules are assembled and passed to be part of the outer segment region
Identifier: MP:0008583
Parent terms: is a abnormal photoreceptor inner segment morphology
